Organism: Homo sapiens
Source: Harmonizome dataset TISSUES Text-mining Tissue Protein Expression Evidence Scores
Set type: tissue
Association: protein-tissue associations from automated text-mining of biomedical literature
Measurement: association by text-mining

Genes (12):
- HRG (histidine rich glycoprotein)
- ARF1 (ARF GTPase 1)
- TPM1 (tropomyosin 1)
- GADD45A (growth arrest and DNA damage inducible alpha)
- FLNA (filamin A)
- ABCC8 (ATP binding cassette subfamily C member 8)
- IDH2 (isocitrate dehydrogenase (NADP(+)) 2)
- TUBA1A (tubulin alpha 1a)
- GPX5 (glutathione peroxidase 5)
- GPX4 (glutathione peroxidase 4)
- GPX1 (glutathione peroxidase 1)
- GSR (glutathione-disulfide reductase)

Set: posterior adductor muscle
Two dorsal muscles, called adductors, extend transversely between the valves, one at the anterior end and the other at the posterior end. The posterior adductor muscle is posterior to the kidney. (BRENDA Tissue and Enzyme Source Ontology, BTO_0002619)
